# CYP8B1

Organism: Homo sapiens
Source: miEAA, NPInter mature

microRNAs (21):
hsa-miR-1207-3p, hsa-miR-142-3p, hsa-miR-144-3p, hsa-miR-1909-3p, hsa-miR-24-2-5p, hsa-miR-298, hsa-miR-30c-1-3p, hsa-miR-30c-2-3p, hsa-miR-3163, hsa-miR-3192-5p, hsa-miR-326, hsa-miR-330-3p, hsa-miR-4255, hsa-miR-4303, hsa-miR-4314, hsa-miR-544a, hsa-miR-567, hsa-miR-593-3p, hsa-miR-765, hsa-miR-891a-5p, hsa-miR-922
